WP262 EBV LMP1 signaling
Homo sapiens, miEAA, miRWalk Pathways mature

microRNAs (81):
- hsa-let-7a-5p
- hsa-let-7b-5p
- hsa-miR-1-3p
- hsa-miR-103a-3p
- hsa-miR-10a-5p
- hsa-miR-122-5p
- hsa-miR-1226-3p
- hsa-miR-1226-5p
- hsa-miR-124-3p
- hsa-miR-125a-5p
- hsa-miR-132-3p
- hsa-miR-140-3p
- hsa-miR-145-5p
- hsa-miR-146a-5p
- hsa-miR-146b-5p
- hsa-miR-151a-3p
- hsa-miR-155-5p
- hsa-miR-15a-5p
- hsa-miR-15b-5p
- hsa-miR-16-5p
- hsa-miR-17-5p
- hsa-miR-183-5p
- hsa-miR-185-5p
- hsa-miR-186-5p
- hsa-miR-192-5p
- hsa-miR-193b-3p
- hsa-miR-195-5p
- hsa-miR-196a-5p
- hsa-miR-199a-3p
- hsa-miR-199a-5p
- hsa-miR-19a-3p
- hsa-miR-200c-3p
- hsa-miR-203a-3p
- hsa-miR-204-5p
- hsa-miR-20a-5p
- hsa-miR-21-5p
- hsa-miR-210-3p
- hsa-miR-214-3p
- hsa-miR-215-5p
- hsa-miR-218-5p
- hsa-miR-222-3p
- hsa-miR-223-3p
- hsa-miR-23b-3p
- hsa-miR-24-3p
- hsa-miR-25-3p
- hsa-miR-26a-5p
- hsa-miR-26b-5p
- hsa-miR-28-5p
- hsa-miR-30a-5p
- hsa-miR-30c-5p
- hsa-miR-30e-5p
- hsa-miR-320a-3p
- hsa-miR-324-3p
- hsa-miR-324-5p
- hsa-miR-328-3p
- hsa-miR-330-5p
- hsa-miR-335-5p
- hsa-miR-33a-5p
- hsa-miR-34a-5p
- hsa-miR-373-3p
- hsa-miR-375-3p
- hsa-miR-378a-3p
- hsa-miR-3943
- hsa-miR-421
- hsa-miR-423-3p
- hsa-miR-423-5p
- hsa-miR-425-5p
- hsa-miR-484
- hsa-miR-501-5p
- hsa-miR-7-5p
- hsa-miR-744-5p
- hsa-miR-760
- hsa-miR-766-3p
- hsa-miR-769-5p
- hsa-miR-877-5p
- hsa-miR-9-5p
- hsa-miR-92a-3p
- hsa-miR-92b-3p
- hsa-miR-93-3p
- hsa-miR-96-5p
- hsa-miR-98-5p
